GO term: conidiophore development
Species: Aspergillus nidulans FGSC A4
Database: Gene Ontology annotations
Description: The process whose specific outcome is the progression of the conidiophore over time, from its formation to the mature structure. The conidiophore is a specialized hypha that extends aerially from the growth substrate and bears conidia, or asexual spores.
Identifier: GO:0070787
Parent terms: is a spore-bearing structure development
Child terms with annotated genes: metula development (1); phialide development (4)
Aspect: biological process
Evidence codes: IMP mutant phenotype

Genes annotated directly (10):
- pmt2 (dolichyl-phosphate-mannose-protein mannosyltransferase pmtA): acts upstream of or within, IMP PMID:19666781
- abaA (transcription factor AbaA): involved in, IMP PMID:20966095
- aspB (septin aspB): acts upstream of or within, IMP PMID:11809826
- aspA (septin aspA): acts upstream of or within, IMP PMID:19949047
- stuA (regulator stuA): acts upstream of or within, IMP PMID:1516832
- bud4 (protein bud4): acts upstream of or within, IMP PMID:22651396
- pmt4 (dolichyl-phosphate-mannose-protein mannosyltransferase): acts upstream of or within, IMP PMID:19666781
- phiA: acts upstream of or within, IMP PMID:14599891
- glfB (UDP-galactofuranose transporter ugtA): acts upstream of or within, IMP PMID:21693196
- ANIA_08547 (protein gmcA): acts upstream of or within, IMP PMID:22792266

Further genes annotated to more specific terms (3):
- ANIA_01359 (protein axl2)
- nudA (dynein heavy chain)
- ANIA_08244 (protein snaD)
